Disease: cataract 3 multiple types
Species: Rattus norvegicus
Database: Rat Genome Database disease ontology annotations
Description: A cataract that has material basis in heterozygous mutation in the beta-B2-crystallin gene (CRYBB2) on chromosome 22q11.
Identifier: DOID:0110269
Synonyms: cataract 3 multiple types with or without microcornea; Cataract, Congenital, Blue Dot Type, 2; CTRCT3
Parent terms: is a autosomal dominant disease; is a cataract
Evidence codes: ISO sequence orthology; ISS sequence or structural similarity

Genes annotated directly (1):
- Crybb2 (crystallin, beta B2): ISO from OMIM; ISO from ClinVar PMID:11424921; ISS from MouseDO
